Organism: Canis lupus familiaris
Source: Gene Ontology annotations
Aspect: biological process
Evidence codes: IBA biological aspect of ancestor; IEA electronic annotation; ISS sequence or structural similarity

Genes annotated directly (5):
- TUBG2: involved in, IBA
- RAN (RAN, member RAS oncogene family): involved in, ISS
- TUBG1 (tubulin, gamma 1): involved in, IBA
- ZWINT (ZW10 interacting kinetochore protein): involved in, IBA
- CENPI (centromere protein I): involved in, IEA; IBA

Genes annotated directly: involved in, IBA; IEA (4):
KNTC1, LOC102154136, MIS12, ZW10

Genes annotated directly: involved in, IEA (11):
- WAPL (WAPL cohesin release factor)
- CDCA8 (cell division cycle associated 8)
- SPAG5 (sperm associated antigen 5)
- INO80 (INO80 complex ATPase subunit)
- SKA3 (spindle and kinetochore associated complex subunit 3)
- PLK1 (polo like kinase 1)
- NSL1 (NSL1 component of MIS12 kinetochore complex)
- NCAPG2 (non-SMC condensin II complex subunit G2)
- CENPK (centromere protein K)
- NIPBL (NIPBL cohesin loading factor)
- KLHL22 (kelch like family member 22)

Further genes annotated to more specific terms (87):
CHMP2B, LOC100683373, CHMP1A, KIF4A, SPICE1, CHMP2A, SMC4, LOC119864915, CHMP4A, CDCA5, TPX2, VPS4A, NCAPD3, RACGAP1, KIF2C, EML4, MAP9, MZT1, NUDC, LOC487020, NCAPH2, ANKRD53, KIF22, KIF23, KIF18A,
CENPC, A0A8I3PE27, SMC3, NCAPG, MAP10, SMC2, KIFC1, NDC80, MAD1L1, PRICKLE1, A0A8I3MVX6, CLASP2, ARHGEF10, PSRC1, CENPA, TEX14, WRAP73, ABRAXAS2, KIF20A, STAG2, MISP, LOC100687713, NUP62, A0A8I3NMS6, CHMP4C,
CHMP7, KATNB1, SEH1L, RAB11A, PIBF1, CHMP3, NCAPD2, CENPE, AKAP8, CCDC66, KIF14, KIF18B, NCAPH, A0A8I3S0P2, LOC119868166, PHF13, CHAMP1, ZNF207, TTN, CCDC61, LOC612779, CHEK2, CLASP1, SMC1A, A0A8I3PB01,
LOC100684931, KIF11, PRC1, RRS1, KIF3B, SPDL1, NUF2, AAAS, CCNB1, ABRAXAS1, KIF20B, UHRF1

GO term: mitotic sister chromatid segregation
The cell cycle process in which replicated homologous chromosomes are organized and then physically separated and apportioned to two sets during the mitotic cell cycle. Each replicated chromosome, composed of two sister chromatids, aligns at the cell equator, paired with its homologous partner. One homolog of each morphologic type goes into each of the resulting chromosome sets.
Identifier: GO:0000070
Synonyms: mitotic chromosome segregation
Parent terms: is a sister chromatid segregation; is a mitotic cell cycle process; part of mitotic nuclear division
Child terms with annotated genes: mitotic spindle elongation (5); mitotic chromosome condensation (13); mitotic chromosome movement towards spindle pole (4); mitotic metaphase chromosome alignment (41); mitotic sister chromatid separation (3); mitotic spindle assembly (35)
